Organism: Canis lupus familiaris
Source: Gene Ontology annotations
Aspect: biological process
Evidence codes: IEA electronic annotation

Genes annotated directly (2):
- ISL1 (ISL LIM homeobox 1): involved in, IEA
- CD34 (CD34 molecule): involved in, IEA

GO term: positive regulation of granulocyte colony-stimulating factor production
Any process that activates or increases the frequency, rate, or extent of production of granulocyte colony-stimulating factor.
Identifier: GO:0071657
Synonyms: positive regulation of colony stimulating factor 3 (granulocyte) production; positive regulation of CSF3 production; positive regulation of filgrastim production; positive regulation of G-CSF production; positive regulation of granulocyte colony stimulating factor production; positive regulation of lenograstim production
Parent terms: is a regulation of granulocyte colony-stimulating factor production; is a positive regulation of macrophage colony-stimulating factor production
Regulates: positively regulates granulocyte colony-stimulating factor production
